Organism: Mus musculus
Source: singleCellBase
Tissue: NA

Markers, PMID 30765463 (11):
- Bcl11a (BCL11 transcription factor A)
- Cd44 (CD44 antigen)
- Gfi1b (growth factor independent 1B)
- Hhex (hematopoietically expressed homeobox)
- Hoxa9 (homeobox A9)
- Kit (Kit proto-oncogene receptor tyrosine kinase)
- Lmo2 (LIM domain only 2)
- Lyl1 (lymphoblastomic leukemia 1)
- Mef2c (myocyte enhancer factor 2C)
- Mycn (Mycn proto-oncogene, bHLH transcription factor)
- Spi1 (Spi-1 proto-oncogene)

Cell type: Dn2 cells, NA
Papers: The transcription factor Duxbl mediates elimination of pre-T cells that fail beta-selection
